Organism: Bos taurus
Source: Gene Ontology annotations
Aspect: molecular function
Further genes annotated only to more specific terms: 321
Evidence codes: ISS sequence or structural similarity

Genes annotated directly (2):
- FHL2 (four and a half LIM domains 2): enables, ISS
- PPID (peptidylprolyl isomerase D): enables, ISS

GO term: transcription factor binding
Binding to a transcription factor, a protein required to initiate or regulate transcription.
Identifier: GO:0008134
Synonyms: TF binding
Parent terms: is a protein binding
Child terms with annotated genes: transcription coregulator binding (62); general transcription initiation factor binding (28); DNA-binding transcription factor binding (278)
